Organism: Homo sapiens
Source: Probes & Drugs

Targets (13):
- BLM (BLM RecQ like helicase): biochemical pActivity 4.75
- KDM4E (lysine demethylase 4E): biochemical pActivity 4.45
- KMT2A (lysine methyltransferase 2A): biochemical pActivity 4.9
- L3MBTL1 (L3MBTL histone methyl-lysine binding protein 1): biochemical pActivity 4.5
- LMNA (lamin A/C): biochemical pActivity 4.45
- MAPT (microtubule associated protein tau): biochemical pActivity 4.55
- MEN1 (menin 1): biochemical pActivity 4.9
- NPC1 (NPC intracellular cholesterol transporter 1): biochemical pActivity 5.45
- POLB (DNA polymerase beta): biochemical pActivity 4.6
- RAB9A (RAB9A, member RAS oncogene family): biochemical pActivity 5.5
- RORC (RAR related orphan receptor C): biochemical pActivity 4.45
- SMN1 (survival of motor neuron 1, telomeric): biochemical pActivity 4.95
- TDP1 (tyrosyl-DNA phosphodiesterase 1): biochemical pActivity 4.7

Compound: TT-012
